# FOXO6 (forkhead box O6)

Organism: Homo sapiens
Source: ChEA3 tissue library, ovary
Content: genes co-expressed with the factor in samples of this tissue

Co-expressed genes (300):
ARHGAP33, RSPO3, CARMIL3, SPTBN4, MTHFR, TCEA2, U82695.9, KRT33A, FOXP3, GPIHBP1, RPL36AP53, RPS17P14, NKPD1, TRIOBP, RBM10, KCNC3, KRTAP10-9, TRH, SOD1P1, OR51A9P, MYOM1, SC22CB-1E7.1, KRT126P, IGSF9B, ZBTB32,
HRCT1, YPEL5P1, MYLK2, PAOX, GOLGA6L2, POU3F4, THEMIS3P, SNRPCP11, BTBD6P1, OSBPL7, DUX4L31, AC092570.3, UCKL1, EMILIN1, LRRC24, PYDC1, RP11-426L16.10, AGBL1, PPP1R11P1, SLC4A1APP1, PACS2, RPL32P34, DGKQ, TMEM201, WASF1P1,
GOLGA2P4, RP5-967N21.2, AC006499.1, RP11-433C9.3, CTD-2562G15.2, RUNX1, RP11-69H7.4, CASZ1, FUNDC2P4, HIPK4, AC004062.2, AC002127.2, CYP4F30P, PPP1R13L, SMPD4P1, FRG2MP, PGAM1P13, CTC-320C6.1, RP11-326L9.2, AP000563.2, TUBBP9, CTD-2535P7.1, UBL5P4, KNOP1P2, ANKRD26P2,
ARL5AP4, FRG2DP, PROCA1, CNGA2, TUB, IGHV3-60, RP11-24M17.5, RP11-543B16.2, ARRDC1, ANKRD36P1, RP5-937E21.8, HSPA1B, ROGDI, NRADDP, MSTO1, VDAC1P3, RP13-347D8.1, LRP3, RPL31P2, SIRPAP1, CCDC33, MARK4, LLGL1, NRBF2P3, XX-FW81066F1.2,
CACNA1B, DEFB132, WDR24, CORO1B, ZRSR2, RP11-507M3.1, VSIG8, IGLV1-36, RPL32P9, TMEM39B, AP004290.1, TP53I11, AC011290.5, RP11-247I13.3, HMGB3P9, FBXO2, KRT84, NCDN, DMRT3, C3orf80, WNT9A, AC073610.5, RPL5P33, NANOGNB, RP4-566D2.1,
OR7E55P, DNAJC5, RPSAP57, AHDC1, SLC35G6, CCT4P2, SNCAIP, NUTM2B, RP4-614C10.1, AC008074.5, RP11-460B17.1, NPEPL1, PDZD4, DEFA4, SLC22A13, LFNG, RBM38, RP11-365F18.3, TINCR, AIFM2, RP11-443F16.1, HGH1, RABEP2, ZNF334, TTYH3,
SCAMP5, FZR1, KRT8P41, PASK, CCDC85C, MED16, NCOR2, VPS51, GLULP6, ATN1, HCFC1, SLC19A1, TUBA3C, INTS1, UNC13A, CARMIL2, EPN1, DPF1, TUBD1, NOTCH1, MYBBP1A, EFEMP2, ACTL7B, CLDN9, MN1,
HNRNPA1P29, VEGFB, TLE5, GOLGA2P9, KCNT1, RP11-65J3.6, ADGRL1, SSX2B, LILRB1, DMPK, CCDC107, VAV1, BRD4, UGT2A1, PTPN23, FGD5, GRK6, FAM32BP, PYCARD, NMD3P2, PHF5AP1, FGFRL1, LL22NC03-24A12.9, FBXL14, RP11-692M12.5,
SHISA5, ABCA2, RBBP8NL, CFAP410, CICP14, RFX1, ARID3B, MIB2, RIPOR3, INTS6L, KMT5C, CTC-441N14.4, SART1, SYTL1, RP11-720N19.1, NEURL4, EMILIN3, PLXNA1, ZSCAN23, CCDC62, ZNRF3, LMTK3, RP11-6K23.1, CCDC57, ZSCAN25,
IRAK1, RP11-384B12.3, LRPAP1, ADAMTS10, ADCY4, POFUT2, TRIM62, PRORY, DNM1P51, PCNX3, CNTFR, RP11-15E1.4, ALAS2, SSTR3, ZNF580, PRPF40B, GRAP2, SYT7, OBSCN, GJC2, MADCAM1, RP11-447L10.1, TRPM2, CCDC22, RAI1,
GAS1, MTND4P4, ISLR2, FNTB, JPH3, TNK2, TRMT61A, PRELID1, ZER1, SH3TC1, IGHV3OR16-15, TIMM29, NAB2, KRT8P2, ZSWIM4, CHPF, KIRREL2, CLPTM1, EMC10, CHERP, INF2, RPTOR, ERF, BRAT1, SLC35E1,
MMP23B, DNAAF8, TUBGCP2, SCRN2, RP11-613E4.4, AC026150.6, RP11-121C6.4, ZBTB17, ANO9, CYP21A2, ESPN, SNX21, MATCAP1, ARHGEF17, ULK1, RASL10B, USP17L23, GLIS2, PEX10, RPL29P28, LAMA5, SPATA33, TSPAN19, MC1R, CCNQ
